Organism: Rattus norvegicus
Source: PANTHER Pathway, Enrichment Map gene sets
Note: members projected from human orthologs

Genes (20):
- Crh (corticotropin releasing hormone)
- Crhr1 (corticotropin releasing hormone receptor 1)
- Crhr2 (corticotropin releasing hormone receptor 2)
- Gna11 (G protein subunit alpha 11)
- Gna14 (G protein subunit alpha 14)
- Gnal (G protein subunit alpha L)
- Gnaq (G protein subunit alpha q)
- Gnb1 (G protein subunit beta 1)
- Gnb2 (G protein subunit beta 2)
- Gnb3 (G protein subunit beta 3)
- Gnb4 (G protein subunit beta 4)
- Gnb5 (G protein subunit beta 5)
- Gng10 (G protein subunit gamma 10)
- Gng12 (G protein subunit gamma 12)
- Gng3 (G protein subunit gamma 3)
- Gng5 (G protein subunit gamma 5)
- Gng7 (G protein subunit gamma 7)
- Gng8 (G protein subunit gamma 8)
- Gngt2 (G protein subunit gamma transducin 2)
- Pomc (proopiomelanocortin)

Pathway: Cortocotropin releasing factor receptor signaling pathway
Identifier: P04380
